Transcription factor: Nr3c1 (nuclear receptor subfamily 3, group C, member 1)
Organism: Mus musculus
Source: UniBind robust binding sites (part 2 of 9)
Method: ChIP-seq peaks with a well-placed motif match, within 1000 bases of a transcription start site; from most of the collection's experiments

Genes with a site, most supported first, continued:
Gm12195, Ube2b, Gm12204, Mir7671, Sparc, Specc1, Ncor1, Sco1, Mink1, Haspin, Mir22hg, Nufip2, ENSMUSG00000109297, Tubd1, Rps6kb1, ENSMUSG00000085578, 4833417C18Rik, Gm11537, Copz2, Mir152, Cdk5rap3, D030028A08Rik, Pnpo, Stard3, 1700003D09Rik,
Csf3, Rara, Igfbp4, Dusp3, Cfap97d1, Grn, Apoh, Rgs9, ENSMUSG00000086733, Cpsf4l, Nat9, Slc38a12, Mrpl58, Mif4gd, Exoc7, Tha1, Baiap2, Gm11767, Slc25a10, Csnk1d, Tbcd, Asxl2, 1110002L01Rik, Gm48076, Dld,
Gm48508, 5830428M24Rik, 4930404H11Rik, Slc38a6, Atp6v1d, Eif2s1, Plekhh1, Gm48780, Dpf3, Dcaf4, Acot2, Gm47943, Isca2, Npc2, Jdp2, Slirp, ENSMUSG00000079036, Efcab11, Tdp1, Nrde2, Ifi27, Serpina6, Gm47980, Tbce, Zkscan3,
Zkscan8, ENSMUSG00000104750, H2bc9, Wrnip1, Tmem14c, Nedd9, Gm10790, Mylip, Atxn1, 5033430I15Rik, Gm32834, Nfil3, ENSMUSG00000021557, Cdc14b, Ctsl, Gm17039, Gm28044, Zfp953, Mrpl36, Zfp825, Gm49763, Cox7c, Tmem167, Xrcc4, Hmgcr,
Cdk7, Ankrd55, Mocs2, ENSMUSG00000096793, 4930555G01Rik, ENSMUSG00000091400, Rpl15, Nkiras1, Gm5458, Usp54, Lrtm1, Prkcd, Nisch, ENSMUSG00000115813, Gm49024, Tspan14, Tmem260, Parp2, Rpph1, Mmp14, Btf3-ps18, Eef1akmt1, 1700039M10Rik, Dleu2, ENSMUSG00000102151,
Mir6541, Fdft1, ENSMUSG00000114618, ENSMUSG00000114446, Hr, ENSMUSG00000089733, Gm30246, Ubac2, ENSMUSG00000102112, Tmtc4, Myo10, Zfp622, ENSMUSG00000088062, Eny2, Nudcd1, Asap1, Ndrg1, Naprt, Parp10, Apol6, Csf2rb, ENSMUSG00000115854, Rpl3, Tob2, Cyp2d38-ps,
Nfam1, Serhl, Mcat, Samm50, Tmem106c, Kansl2, Ddx23, Rarg, Aaas, Gm36246, Tarbp2, ENSMUSG00000052414, Atf7, Naa60, Gm20695, Tfap4, Carhsp1, Hapstr1, Ccdc74a, Fam131a, Kng2, Lsg1, ENSMUSG00000116793, Rubcn, Fam162a,
Mix23, Gm23080, Gtpbp8, Gm49585, Phldb2, Ift57, Zbtb11, Nit2, ENSMUSG00000097876, ENSMUSG00000097896, Atp5pf, Smim11, Gm49961, Cbr3, Hlcs, Gm21926, Synj2, Psmb1, Prss22, Clcn7, Ciao3, Pigq, Fam234a, Atp6v0e, Cyp4f41-ps,
Zfp472, Kifc1, ENSMUSG00000092512, Atf6b, C4b, Vars1, H2-Q4, 4833427F10Rik, Ppp1r18, Dhx16, Mrpl14, Tmem63b, Ubr2, Lpin2, Srsf7, Ttc39d, Wac, ENSMUSG00000117505, Mib1, Riok3, Ino80c, Ammecr1l, Map3k2, ENSMUSG00000117730, Gm10549,
Nr3c1, Hsd17b4, Marchf3, Ndst1, Txnl1, Ptpn2, Rnmt, Haus1, Timm21, Fbxo15, Ndufs8, Syt12, Kcnk7, Naa40, Tmem258, Ms4a6d, Or5b94, Keg1, Gm50277, Gcnt1, Zfand5, Gm9895, Gm50425, Papss2, Pcgf5,
Hectd2, Exoc6, Tbc1d12, Cyp2c39, ENSMUSG00000117785, Gm27042, Pprc1, ENSMUSG00000097636, Rsu1, Trdmt1, Notch1, Snhg7os, Ciz1, Cntrl, Dab2ip, Qtman, Gm13467, ENSMUSG00000084938, 4930555B11Rik, Pkp4, Dhrs9, Dcaf17, Mettl8, ENSMUSG00000091037, A930006I01Rik,
Nat10, Haus2, Lrrc57, ENSMUSG00000087017, Galk2, Stk35, Idh3b, Gm38455, Crls1, Cfap61, Foxa2, Fkbp1a, ENSMUSG00000087433, 6430550D23Rik, Manbal, Blcap, Ccn5, Ctsa, Neurl2, Pfdn4, Mims2, Uckl1, Ndufb5, Mrpl47, Gm5148,
Intu, Gm37170, ENSMUSG00000085174, ENSMUSG00000105003, Arhgef26, Gm37131, B3galnt1, Mettl25b, Isg20l2, Khdc4, Scamp3, Shc1, Dennd4b, Ilf2, Them4, ENSMUSG00000085956, Bola1, Ptpn22, Phtf1, Phtf1os, Slc16a1, Agl, Bcar3, Arln, 4933405D12Rik,
Mettl14, Snora24, ENSMUSG00000104960, ENSMUSG00000086679, Gm42970, Ostc, Slc39a8, Lamtor3, Gm43689, Adh5, Pkn2, Gm43646, Gm33651, Gm43616, Bcl10, Cryz, Lrriq3, Fpgt, Zranb2, ENSMUSG00000105834, Ca8, Plekhf2, Trmt10b, Alg2, Sec61b,
Stx17, Fkbp15, Ptprd, Ifne, Ak4, Dnajc6, Yipf1, Czib, Zfyve9, Faah, Hpdl, Ppcs, Zmynd12, Ndufs5, Sf3a3, Rbbp4, Zbtb8os, Tinagl1, Srsf4, Rcc1, Lypla2, Slc25a34, Dhrs3, Rere, Camta1,
Gm9768, Atad3a, Atad3aos, Cdk6, Pex1, Rbm48, 1700096K18Rik, Ift172, Tmem129, Tacc3, Cpeb2, ENSMUSG00000105459, Gm43323, Limch1, 4930425K10Rik, Uso1, Sec31a, Aff1, Rps15a-ps5, Btbd8, Tmed5, Golga3, ENSMUSG00000086247, Ankle2, ENSMUSG00000104970,
Ep400, Gm15559, Oasl2, Suds3, Taok3, Ap1s1, Zkscan1, Psmg3, Gm26938, Wipi2, Tnrc18, 2900089D17Rik, Ptcd1, Cpsf4, Gm8458, Mtif3, Pon3, Sem1, Sdhaf3, Gm26774, Ahcyl2, Osbpl3, Hibadh, Gm44185, Vmn1r4,
Pyurf, Gprin3, Mad2l1, Gadd45a, Vamp5, Gm17034, Nup210, Eogt, Tmf1, Gm44116, ENSMUSG00000094026, Arpc4, Tsen2, Adipor2, M6pr, ENSMUSG00000101191, Clec2d, Gm44243, Gm26666, Ergic2, 4732416N19Rik, Ppp1r37, Atp1a3, Zfp574, Dmac2,
Mrps12, Sars2, Zfp382, Kmt2b, Mir3569, Gm12758, ENSMUSG00000086526, Zfp141, 2310002F09Rik, Mybpc2, Zdhhc13, E030018B13Rik, Mphosph10, Mcee, Nars2, Ndufc2, Tsku, Mrpl48, Tead1, Bmal1, Kdm8, Atxn2l, Sgf29, 2510046G10Rik, 1700008J07Rik,
Setd1a, Fus, Tacc2, Ppp2r2d, Mapk1ip1, Rnh1, Nap1l4, Ash2l, Dusp26, Ubxn8, Gsr, Tlr3, Gm30931, Rwdd4a, Cdkn2aip, Tmem192, Gm45242, Psd3, Zfp930, Cope, Ddx49, Jund, Arhgap10, ENSMUSG00000097882, Gm30329,
Mmaa, ENSMUSG00000097174, Rfx1, C330011M18Rik, Heatr3, ENSMUSG00000055968, Mir7071, Amfr, Nudt21, Ogfod1, ENSMUSG00000110524, Dok4, ENSMUSG00000110479, Phaf1, Gfod2, Fcsk, Aars1, Sdr42e1, Aprt, Agt, Arv1, Ttc13, Gm16237, Dync2h1, Smco4,
Fdx2, Gm49373, Kri1, Acad8, Thyn1, Arhgap32, St3gal4, Srpra, Foxred1, Gm16096, Nlrx1, Mir7085, Pcsk7, Rnf214, Sdhd, Timm8b, Pih1d2, Nkapd1, Rdx, Ddx10, Snupn, ENSMUSG00000093759, Kbtbd13, Snx1, Tpm1,
Gm47430, Plod2, B430319G15Rik, Gm16127, ENSMUSG00000100825, Rnf7, ENSMUSG00000102097, ENSMUSG00000101001, Amotl2, Cdv3, Dnajc13, Tmem115, Ifrd2, Gm16343, Klhdc8b, Ccdc71, Gm10030, Rtp3, Mlh1, Epm2aip1, Gpd1l, Xirp1, Gm47136, Gm23323, Eola1,
Emd, Gm14848, ENSMUSG00000089471, Msl3, Gm15261, Pcmtd1, Vcpip1, Gm39590, Sulf1, Lactb2, Rpl7, Tram2, Gm28287, Gm29107, Mir5103, ENSMUSG00000102336, Gm16151, Tex30, Poglut2, Bivm, Stat1, Nab1, Mars2, Plcl1, 1700066M21Rik,
4930558J18Rik, Ndufb3, Hycc2, Stradb, Fzd7, Tns1, Retreg2, Gm37738, Sh3bp4, Gm9991, Asb1, Stk25, Pam, ENSMUSG00000101386, Mgat5, Rab3gap1, Gm1627, ENSMUSG00000096712, Csrp1, Cfhr1, Tpr, Odr4, 2810414N06Rik, Kifap3, Adcy10,
Rxrg, Usf1, Fh1, Gm37106, Cox20, Hnrnpu, ENSMUSG00000073486, ENSMUSG00000089429, 1700047M11Rik, Gm37422, Nenf, Sash1, Ccdc28a, ENSMUSG00000096977, Gm48546, Mir6905, Epb41l2, Ncoa7, Tpd52l1, Rpf2, Gm47867, Serinc1, Gcc2, Hnrnph3, Pbld2,
Lss, ENSMUSG00000112623, Plpp2, Tmem259, Slc39a3, Eef2, Tcp11l2, Hsp90b1, ENSMUSG00000092686, Amdhd1, Btg1, ENSMUSG00000112082, Zfc3h1, ENSMUSG00000112627, Gm4065, Ppm1h, Gm29585, ENSMUSG00000081208, Urgcp, Ddx56, Meis1, Actr2, Tmem17, Gm12094, Acyp2,
Gm5431, Hnrnph1, Rmnd5b, Zfp672, Zkscan17, 4933439C10Rik, Tmem11, Cenpv, Map2k4, Stx8, Cfap52, Rpl26, Mir1934, Eif4a1, Ctdnep1, Elp5, ENSMUSG00000105100, Rpain, Rpa1, Smyd4, Glod4, Mrm3, Fam222b, Wsb1, ENSMUSG00000084969,
Heatr6, ENSMUSG00000098925, ENSMUSG00000105115, Mtmr4, Gm15892, Akap1, Mrpl45, Pnmt, Eif1, Nkiras2, Rab5c, Eftud2, Dnaaf19, Kansl1, ENSMUSG00000099681, Jmjd6, Mettl23, Aspscr1, Sectm1b, Cenpo, Ptrhd1, Atad2b, Ldah, 5033421B08Rik, Ddx1,
Pik3cg, ENSMUSG00000092931, Crppa, Dnajb9, Mir5627, Arhgap5, Mettl28, Srp54a, Rps29, ENSMUSG00000099021, ENSMUSG00000105788, ENSMUSG00000106279, Snapc1, Wdr89, Exd2, Gm26571, Fcf1, Arel1, Dlst, Adck1, Gm5655, Ddx24, Serpina1b, Serpina3c, Hsp90aa1,
Ppp1r13b, Mir3073a, Mir3073b, Akr1c14, Gm35413, Heatr1, Stard3nl, Gm42683, ENSMUSG00000104997, H2bc3, ENSMUSG00000087173, E2f3, Serpinb6a, Ripk1, Fars2, Lyrm4, ENSMUSG00000114665, Rreb1, Smim13, Phactr1, Tmed9, B4galt7, Naa35, Isca1, ENSMUSG00000089875,
Irx2, ENSMUSG00000093587, Pdcd6, Ccnh, Gm15907, Fcho2, Zfp366, Il31ra, Gm3115, Gm3752, Pdhb, Ecd, Fam149b, ENSMUSG00000114352, Arf4, ENSMUSG00000090861, Pde12, ENSMUSG00000096052, Mir7672, Gm49616, Sfmbt1, Eaf1, Mettl6, Ncoa4, A630023A22Rik,
Cgrrf1, ENSMUSG00000061510, Gm49310, Tlr11, Gm49342, Pnp, Tox4, Rab2b, Cideb, Zmym5, Rcbtb1, Mipep, Mipepos, Pbk, Ccdc25, Kctd9, Cdca2, ENSMUSG00000093684, Mir17hg, Eif3h, Taf2, Gm9920, ENSMUSG00000115200, Sack1a, Rnf139,
Trappc9, ENSMUSG00000099958, Zfp251, 1110038F14Rik, Mpst, Tmem184b, Ep300, ENSMUSG00000080527, Gm49476, 5031439G07Rik, Trmu, Gm49548, Abcd2, Prickle1, Gm49173, ENSMUSG00000092978, Tuba1b, 4930578M01Rik, Troap, Gm34284, Atf1, Espl1, Gm49479, Calcoco1, Zfp263,
Zfp174, ENSMUSG00000005983, Ift38, ENSMUSG00000103481, Dnaja3, Anks3, Cep20, Crkl, Prodh, Gnb1l, Rtl10, ENSMUSG00000088862, Ncbp2, Ncbp2as2, 1700007L15Rik, Heg1, Eaf2, Cd80, Trmt10c, Hemk2, Cct8, B130034C11Rik, Scaf4, Gart, Cryzl1,
Gm49780, Sft2d1, 4930506C21Rik, Tbp, Zfp213, Elob, Tbc1d24, Abca3, Dnase1l2, Hagh, Mettl26, Wfikkn1, Decr2, Snrpc, Anks1, Gm49861, Trp53cor1, BC004004, Pi16, Zfand3, ENSMUSG00000118295, Ndufv3, ENSMUSG00000093323, Wiz, Cyp4f15,
Zfp871, ENSMUSG00000091968, Rps18, Vps52, Brd2, Lsm2, ENSMUSG00000073415, Ly6g6e, Csnk2b, Gpank1, Ier3, Rpp21, Enpp4, Aars2, Gm41584, Slc22a7, Sh3gl1, Safb2, Safb, Gpr108, Adgre1, Nudt12, Birc6, Ltbp1, Rasgrp3,
ENSMUSG00000117442, Gm30794, Bambi, Gm7523, Ccny, Rbbp8, Egr1, Prob1, Diaph1, Gm15336, Mcc, A930012L18Rik, Eif1a, Dctn4, Csnk1a1, Mex3c, Mbd1, Acaa2, BC031181, Gm50313, Dym, Ark2n, ENSMUSG00000056682, Atp5f1a, ENSMUSG00000117888,
Cyb5a, Ndufv1, Sart1, Map3k11, Pcnx3, Gm50315, Rasgrp2, Macrod1, Dtx4, Tle4, ENSMUSG00000053279, 1110059E24Rik, Tjp2, A1cf, Gm50239, Ifit1bl1, Pank1, Ppp1r3c, Btaf1, Kif11, Gm50323, Oga, Hps6, As3mt, ENSMUSG00000099746,
Gm22271, Gm32441, Mir3086, Dennd10, Gm13270, Apbb1ip, Acbd5, Dph7, Nacc2, Spout1, Crat, Pomt1, ENSMUSG00000086216, Traf1, ENSMUSG00000085357, Cytip, Tanc1, Dpp4, Gm13613, Mettl5, ENSMUSG00000085735, ENSMUSG00000085439, Zfp385b, F2, Fmn1,
Arhgap11a, Cdin1, Gm13977, Fsip1, Chac1, Ino80, Oip5os1, Ndufaf1, Mapkbp1, ENSMUSG00000065083, Wdr76, Mfap1a, Trpm7, Sppl2a, ENSMUSG00000082044, Tmem230, Ndufaf5, Esf1, Gm11687, Tcf15, Sox12, Chmp4b, Gm37790, Rab5if, Ctnnbl1,
Snhg17, Wfdc6b, Wfdc8, Elmo2, Prex1, Zfas1, Gm25878, ENSMUSG00000098430, Rnf114, Zfp217, Rtf2, LOC118568483, Zbp1, Slc17a9, Ca13, ENSMUSG00000048106, Gm2979, Dnajc19, Hspa4l, Gm22043, Gm20402, Ufm1, Dclk1, Tm4sf1, Tm4sf4,
Gm34240, Mir8120, Mlf1, Ift80, Smc4, Serpini1, Pdcd10, Gm24150, Tdo2, Fbxw7, Hdgf, Gpatch4, Gm43714, Msto1, Gm15417, Gm55835, Hax1, Gm19710, Snapin, S100a7a, S100a11, Pogz, Golph3l, Gm42671, Pdzk1,
Cd160, Acp6, Hmgcs2, Hsd3b5, St7l, Capza1, Dram2, Cept1, Slc16a4, Clcc1, Cnn3, Fnbp1l, Gm42514, Rpl34, Gm42997, Ints12, Gstcd, Ube2d3, Ppp3ca, Eif4e, Gbp3, Necab1, Topors, Dnaja1, Mir207,
Gm12402, Dctn3, Pigo, ENSMUSG00000085876, Gm22247, Rad23b, 1700042G15Rik, Ptbp3, ENSMUSG00000046145, Mup21, Slc31a2, Hdhd3, Tnfsf15, Tle1, C630043F03Rik, Plin2, Focad, Ttc39a, Gm23382, Trit1, Zmym6, Zscan20, Khdrbs1, Epb41, Trnau1ap,
Fgr, Hmgcl, Ece1, ENSMUSG00000085823, Rcc2, Epha2, Gm16188, ENSMUSG00000082140, Per3, Rer1, Morn1, 5031425E22Rik, Smarcd3, Mpv17, ENSMUSG00000106950, AI839979, Mrfap1, Wfs1, Fbxl5, Cd38, 5830416I19Rik, Nfxl1, Snora26, Dancr, Gm43416,
Slc4a4, Gbp10, Lrrc8b, Gm32921, Slc49a3, ENSMUSG00000093479, Chek2, Hscb, Srrd, Hps4, Gm10390, Sdsl, Erp29, Gm43412, Cfap251, Zcchc8, Gm42838, Gm32585, Chchd2, Crcp, Mad1l1, Zfp316, Cyp3a59, Rnf6, Gtf3a,
Pan3, Pomp, Vps50, Calcr, Pdk4, Mios, Thsd7a, Gm36503, D830026I12Rik, Lsm8, ENSMUSG00000106874, Flnc, ENSMUSG00000087846, ENSMUSG00000086922, Gm43800, Gm43154, Mtpn, Fmc1, Tmem176a, Tmem176b, Gsdme, Ggct, Rmnd5a, Rnf103, Vamp8,
Mat2a, Particl, Capg, Mrpl53, ENSMUSG00000087578, Gm44170, Foxp1, Arl8b, Zfp637, Gm44124, Cecr2, Gm4651, Clec4a1, Apold1, Hebp1, Emp1, Strap, Rdh13, Ppp6r1, Gm44878, ENSMUSG00000087915, Clptm1, Zfp112, Plaur, Arhgef1,
Megf8, Snrpa, Actmap, Blvrb, Akt2, Timm50, Zfp790, Zfp146, Gm5113, Mir9769, Lin37, Pepd, ENSMUSG00000093153, Etfb, Etfbl, Klk1b11, Emc10, Garin5a, Gm18256, Akt1s1, Ptov1, Fcgrt, Hsd17b14, Saa1, Gtf2h1,
ENSMUSG00000087298, Ldha, Gas2, Lrrc28, Zfp710, Tlnrd1, Picalm, 2310010J17Rik, Tmem126b, Pcf11, Rab30, Acer3, Arrb1, Spcs2, Pold3, Gm45548, Zfp143, Lyve1, Rps13, Lcmt1, Il4ra, Bola2, Slx1b, Dctpp1, Zfp747,
Gm21974, Vkorc1, Gm44674, 2310057M21Rik, Oat, Gm9358, Spef1l, Zfp511, Tubgcp2, Mrpl23, Igf2, Tssc4, Mir6404, Gm49320, Gm7461, Gm6410, Proz, Alg11, Nsd3, Lsm1, Bag4, Gtf2e2, ENSMUSG00000054247, ENSMUSG00000085672, Lrp2bp,
Ankrd37, Ing2, ENSMUSG00000074357, Hpgd, Clcn3, Gm16178, Iqcn, Nr2f6, Gtpbp3, Ap1m1, Nwd1, Anapc10, Abce1, Tnpo2, Zfp791, Cnep1r1, Rbl2, Mt2, Psme3ip1, Rspry1, Cx3cl1, Cmtm2a, Ces2e, Cbfb, Tmem208,
Fbxl9, Slc7a6, Nob1, Psmd7, 1700030J22Rik, ENSMUSG00000110459, Hsd17b2, Osgin1, 6430548M08Rik, Zc3h18, Cdt1, Ankrd11, Fanca, Nup133, Gm45890, Arhgap42, Yipf2, Timm29, Ecsit, 1810064F22Rik, Septin7, Gm27240, Hspa8, Tlcd5, Atp5mg,
ENSMUSG00000074284, Man2c1, Man2c1os, Nptn, Gm34424, ENSMUSG00000065037, Mto1, Gm17324, Eef1a1, Tmed3, Plscr1, Copb2, ENSMUSG00000051074, Dbr1, Stag1, Topbp1, Poc1a, Hyal3, Pfkfb4, Gm38004, Shisa5, Cdc25a, Azi2, Plcd1, Csrnp1,
ENSMUSG00000111639, Higd1a, ENSMUSG00000111079, Ddx3x, Maob, Cul4b, F9, Ftx, Pak3, Vcf2, Sh3kbp1, Reps2, Tlr7, Mybl1, Sgk3, Prex2, Stau2, Paqr8, Smap1, Gm10222, Gm28439, Gm28437, Gm28438, Bag2, Rpl31,
Cnot11, 1700066B17Rik, ENSMUSG00000084817, Gm20257, Als2, Nbeal1, Raph1, Fastkd2, Mdh1b, Mettl21a, Gm28982, Tmbim1, Pde6d, Gigyf2, Ugt1a6a, ENSMUSG00000099848, Mlph, Hes6, Serpinb12, Rnu4atac, ENSMUSG00000107722, Ddx18, Actr3, Fam72a, Tmcc2,
Dstyk, Lgr6, Gm26568, Nr5a2, Gm4258, Dennd1b, Gm37045, Cdc73, Edem3, Colgalt2, Ncf2, Dhx9, Gm29291, Serpinc1, Nr1i3, Ifi207, ENSMUSG00000102603, ENSMUSG00000086350, Sde2, Gm37069, Gm2061, Smyd2, Prox1, Hhat, Plekhg1,
Fbxo30, Phactr2, Smlr1, Gm29571, Afg1l, Gm47857, Cep85l, Pla2g12b, Vsir, Slc29a3, Gm48086, Arid5b, Gucd1, Pcnt, Ndufs7, Gas2l3, Gm47718, Gm34983, Gm15663, Zdhhc17, Bbs10, ENSMUSG00000112430, Tmem19, Cct2, Xpot,
Stat6, Rdh18-ps, Rbms2, Zc3h10, Gm26876, Cdk2, Bloc1s1, Tmt1b, ENSMUSG00000087111, Rnf185, 8430429K09Rik, Sec14l4, Sf3a1, Ccdc157, Nipsnap1, Ewsr1, Rhbdd3, Mrps24, Pold2, Zmiz2, ENSMUSG00000085652, Ddc, Cobl, Pno1, Dnaaf10,
Wdpcp, Mdh1, Eml6, Rack1, Zfp62, Xtbd1, Rad50, Slc36a1, Zfp692, ENSMUSG00000087347, Lypd8, Trim17, H2ac25, H2bc26, ENSMUSG00000106175, Gjc2, Fxr2, Eif5a, Arrb2, Med11, Slc25a11, Rnf167, Nup88, Xaf1, ENSMUSG00000088913,
Git1, Taok1, Tlcd1, Rab34, Cct6b, Zfp830, Slfn5, Taf15, Wfdc18, Brip1os, Ints2, Rnft1, Ska2, Prr11, Scpep1, Utp18, Mbtd1, Rsad1, Pdk2, Gngt2, Ube2z, ENSMUSG00000085586, ENSMUSG00000093004, Snora21, Rpl23,
Smarce1, Krt10, Odad4, Ghdc, Nmt1, Hexim2, Rprml, Tex2, Pitpnc1, Axin2, Fam20a, Cdc42ep4, Acox1, Ten1, Gm34418, Birc5, Usp36, Gm11752, Atp6v1c2, Odc1, Gm49326, Gm25821, Rrm2, Kidins220, ENSMUSG00000113774,
Sntg2, Snx13, Gm48264, ENSMUSG00000091007, Zfp277, Ralgapa1, ENSMUSG00000046747, Nin, Pygl, Hif1a, Zfp36l1, Slc10a1, Numb, Coq6, Gm47863, Ttll5, Erg28, Gm48873, Gm48585, Dglucy, ENSMUSG00000098709, 2810029C07Rik, Coa8, Bag5, Atp5mj,
Cdca4, ENSMUSG00000113830, Rapgef5, Gm48444, Or2b28, H4c9, H2ac8, H1f4, Mrs2, ENSMUSG00000100760, ENSMUSG00000114247, Gm47118, Tbc1d7, Gm47683, Dtnbp1, Kif13a, Aspn, Sptlc1, Zfp346, Macroh2a1, ENSMUSG00000114526, Ctla2a, Gm49391, Fancc, Ptch1,
ENSMUSG00000102282, Prxl2c, ENSMUSG00000110393, Zfp458, Zfp748, 9430065F17Rik, Zfp729b, Zfp85, Sdha, Ccdc127, Glrx, ENSMUSG00000114836, Polk, Cert1, Gtf2h2, Gm54655, Gm15324, Gm48879, Mrps30, ENSMUSG00000097411, Paip1, Gm2888, Gm8206, ENSMUSG00000091676, Flnb,
Cep15, Psmd6, Gm48312, Ube2e2, Zswim8, Plau, Polr3a, Actr8, Gm21010, Psmc6, Gm15601, Mettl17, Zfp219, Gm49086, Haus4, 1700123O20Rik, Bcl2l2, Gm20521, Pck2, Mphosph8, Zfp395, Nuggc, Bin3, Sucla2, Tsc22d1,
Vwa8, Wbp4, ENSMUSG00000115762, 9330188P03Rik, Rpl37, Ttc33, ENSMUSG00000087532, Dab2, Ugt3a1, Rai14, Gm48996, Trio, Laptm4b, Gm49282, Zfp706, Gm26766, Gm15941, Gm49077, Atp6v1c1, Slc25a32, Dcaf13, ENSMUSG00000098308, Tg, ENSMUSG00000101132, Gm37042,
Top1mt, Puf60, Sharpin, Maf1, Lrrc14, Recql4, Arhgap39, Eif3d, Sh3bp1, Gm49510, Rps19bp1, Enthd1, Adsl, Rangap1, Ccdc134, ENSMUSG00000075511, Ppara, Pkdrej, Pim3, Ncaph2, Lmf2, ENSMUSG00000118456, Gm26371, Ano6, Scaf11,
Senp1, ENSMUSG00000097150, Arf3, ENSMUSG00000116223, 1700120C14Rik, Cox14, Krt80, Sp1, Pam16, Ubald1, Socs1, Cpped1, Ercc4, Parn, Pkp2, Serpind1, Lztr1, Ranbp1, Etv5, Bcl6, Gm37419, Il1rap, Ccdc50, Fam43a, Tfrc,
Mylk, E130310I04Rik, Parp9, Dtx3l, Slc15a2, Polq, Gsk3b, Gm19522, Nectin3, Arl13b, ENSMUSG00000102344, Adamts1, Ifnar2, Gm29719, ENSMUSG00000023809, Hcfc1r1, Thoc6, Mir5125, E4f1, Fahd1, Mapk8ip3, Cramp1, Rps10, ENSMUSG00000087387, Gm49804,
Mapk13, Gm16196, Gm50019, Pde9a, Wdr4, Gm50103, Pdxk-ps, Zfp763, Zfp563, H2-K1, Ddx39b, Mdc1, Abcf1, Prr3, Gnl1, ENSMUSG00000092368, Rnf39, Mrpl2, Mrps10, Pot1b, Kdm4b, Clpp, Fbxl17, Man2a1, Ankrd12,
Spdyaos, Gm37555, Gm49985, Dhx57, Morn2, Sos1, Gm11096, Fbxo11, Abhd3, 4930563E18Rik, Cabyr, Ttr, Gm16090, Dtna, Rprd1a, Sap130, Apc, Srp19, Cdc23, Matr3, Taf7, Rell2, ENSMUSG00000118116, Tmed7, Srfbp1,
Snx2, Tcof1, Grpel2, 1500015A07Rik, Nars1, ENSMUSG00000118017, Malt1, Cep192, 4930549G23Rik, ENSMUSG00000088659, ENSMUSG00000088689, Gm23119, Ier3ip1, ENSMUSG00000117732, Mrpl21, Ighmbp2, Ppp6r3, Clcf1, ENSMUSG00000117873, Mrpl11, Yif1a, ENSMUSG00000117959, Tsga10ip, Mus81, Ap5b1,
Trmt112, Mark2, Mta2, ENSMUSG00000118330, Abhd17b, Gm41821, Tmem252, Smarca2, 9130016M20Rik, ENSMUSG00000118168, ENSMUSG00000069554, Cyp2c38, Pik3ap1, Frat2, R3hcc1l, Gm50306, Gm6967, Vti1a, Dclre1a, Nhlrc2, Gm50100, 4930449E18Rik, Gm50270, Sfxn4, Proser2,
ENSMUSG00000118578, Taf3, ENSMUSG00000102553, Abi1, Tubb4b, Rnf224, Ndor1, Tmem203, Man1b1, Ptgds, Ubac1, Card9, F730016J06Rik, Med27, Odf2, Fubp3, Ttc16, Ptrh1, Gapvd1, B3galt9, Psmd5, ENSMUSG00000087187, Zbtb6, Mir5128, Gm13474,
Kynu, Prpf40a, Arl6ip6, Gm13572, Ttc21b, Ccdc141, Nckap1, Slc43a1, Ssrp1, P2rx3, Ptpmt1, Ddb2, Pex16, Chst1, Cd82, Alkbh3, Api5, Ldlrad3, Depdc7, Bbox1, Fibin, Gm14091, Cops2, Itpripl1, Stard7,
ENSMUSG00000103957, Gm14027, ENSMUSG00000103532, Mrps26, 4930473A02Rik, Cenpb, Cds2, Tmx4, Kat14, Pet117, Sdcbp2, Srxn1, Tm9sf4, Cdk5rap1, Raly, Dynlrb1, 5430405H02Rik, Ndrg3, Tgm2, Adig, Lpin3, Serinc3, 0610039K10Rik, Tshz2, Cyp24a1,
Aurka, Cstf1, Tpd52l2, Zc2hc1a, Pag1, Rpl22l1, ENSMUSG00000103827, Sec62, ENSMUSG00000097786, Zfp639, Mccc1, Mccc1os, Acad9, Exosc9, Larp1b, Slc7a11, ENSMUSG00000102715, 5031434O11Rik, Gm43804, Rfxap, ENSMUSG00000103502, Gm17402, Gask1b, ENSMUSG00000102595, Fhdc1,
Rps3a1, Gm37933, Mir1905, Rusc1, Crtc2, S100a6, Pi4kb, Cdc42se1, Mllt11, Prpf3, Gm26594, Mrps21, C920021L13Rik, Aph1a, Otud7b, ENSMUSG00000106431, H3c13, Gm42743, Gm20628, H2bc18, Pex11b, Gm43075, Gm43066, Dclre1b, Ap4b1,
Gm43064, Lrif1, Gstm4, Ampd2, Atxn7l2, ENSMUSG00000088185, Gm43435, Stxbp3, Olfm3, Slc72a1, A730020M07Rik, F3, Gm43823, Mcub, Gm43351, Adh6-ps1, Mir1956, Gm43573, Rabggtb, ENSMUSG00000065463, Gm43400, Gm37386, Pdp1, 1700123M08Rik, Usp45,
Bach2, Bag1, Chmp5, Nol6, Slc25a51, Shb, Erp44, Invs, Baat, Ecpas, Rnf183, Rgs3, Gm11212, Tmem268, Kdm4c, ENSMUSG00000085482, ENSMUSG00000054351, Mir31, Gm12609, 0610043K17Rik, Tmem61, Ttc4, Tmem59, Tceanc2, Coa7,
Orc1, Prpf38a, Nrdc, Gm12951, Akr1a1, Kdm4a, Med8, Szt2, Cdc20, Tie1, ENSMUSG00000086683, Zfp691, Exo5, Cap1, Akirin1, Zc3h12a, Stk40, Mnmip1, AU040320, Ncdn, Txlna, Zcchc17, Snora16a, ENSMUSG00000105911, Wdtc1,
Gpatch3, Slc30a2, ENSMUSG00000066178, Zbtb40, ENSMUSG00000101493, Ubxn10, Pla2g2e, Ubr4, Arhgef10l, Sdhb, Spen, Pik3cd, Vamp3, ENSMUSG00000090057, Dffb, Cep104, Plekhn1, ENSMUSG00000105864, Sri, Fam185a, Ccdc146, Nos3, Dnajb6, ENSMUSG00000053121, Cenpa,
Zfp512, Add1, Rgs12, Sh3tc1, Dhx15, 9230114K14Rik, ENSMUSG00000106538, Rbpj, Rpl9, Lias, 9130230L23Rik, Tmem33, Gm40314, Gm42734, Ythdc1, Csn3, Mthfd2l, Sdad1, 5430416N02Rik, ENSMUSG00000098793, Gm42690, ENSMUSG00000106586, Hsd17b13, Tmem175, Gak,
Chfr, Tfip11, Gm13839, Spring1, Rnft2, Gm43571, Sh2b3, P2rx4, Ccdc62, Gm43661, Ogfod2, ENSMUSG00000085433, Sfswap, ENSMUSG00000104873, Sumf2, Gusb, Sbds, Gm43018, Castor2, Gm15627, Eif4h, Abhd11, Mospd3, Lrch4, Cyp3a13,
Trappc14, 6330418K02Rik, Ints1, ENSMUSG00000087248, Arpc1b, Cyp3a57, Urad, Gm24105, ENSMUSG00000105790, B3glct, Bet1, Tes, Ing3, Cped1, Rbm28, Hilpda, Akr1b1, Agk, Casp2, Zyx, Zfp398, Repin1, Gm44965, Cycs, 5430402O13Rik,
Fkbp14, Znrf2, Smarcad1, A430010J10Rik, Usp39, Eva1a, Dctn1, Nat8f3, Nat8f5, Nat8f6, ENSMUSG00000040078, Gfpt1, Gm44418, Gm43999, ENSMUSG00000089781, ENSMUSG00000097693, 1810044D09Rik, Gm44065, Crbn, ENSMUSG00000100219, Tada3, Hrh1, Cacna1c, Erc1, Ccdc77,
Apobec1, C3ar1, Gm43971, C1rb, ENSMUSG00000107761, ENSMUSG00000098728, 2310001H17Rik, Gm44182, Gpr19, Sox5, Gm23498, Gm44086, Mrps35, Ipo8, 2610017A05Rik, Etfbkmt, Tfpt, Prpf31, Tmem86b, Gm45133, Zfp787, Rps5, Trim28, ENSMUSG00000093249, Gm45508,
Pglyrp1, Mypop, Six5, Fosb, Cblc, Zfp180, Irgq, Mir7048, Axl, Cyp2a22, Cyp2f2, Sertad1, Sipa1l3, Proser3, Fam187b, Kctd15, Gpatch1, ENSMUSG00000097509, Shank1, Josd2, Napsa, Tbc1d17, Mir707, ENSMUSG00000109624, Hps5,
E2f8, Svip, Lysmd4, 1700112J16Rik, Arrdc4, Gm44811, Gm45059, ENSMUSG00000089453, Mesp2, Gm45206, Blm, ENSMUSG00000109383, Gm45838, ENSMUSG00000097016, Zfand6, Ccdc90b, Rsf1, Aamdc, Gm45187, Gm15635, P2ry2, ENSMUSG00000109171, ENSMUSG00000110239, Rnf121, Rrm1,
Hpx, ENSMUSG00000099803, Snord14a, Cog7, Gm44987, Xpo6, Sh2b1, Gm18561, Fbrs, Gm45204, Stx4a, Rusf1, Wdr11, Nsmce4a, Adgra1, Fuom, Phrf1, Gatd1, Shank2, Gm14376, Gm44930, Spaca7b, F10, Atp7b, ENSMUSG00000109237,
Fgfr1, ENSMUSG00000087981, Snord13, ENSMUSG00000049476, Dusp4, B430010I23Rik, Snx25, Casp3, Primpol, Stox2, Cbr4, Cpe, Gm32568, Gm20422, Tm6sf2, Gm45546, Pgls, B3gnt3, Slc35e1, Slc10a7, Smad1, Otud4, ENSMUSG00000109587, Samd1, Trmt1,
Nacc1, Calr, Cyld, Aktip, Ces1c, Zdhhc1, Mir1957b, Kars1, Terf2ip, Gan, ENSMUSG00000097783, Banp, Gm27011, Gm10612, Gm45893, Chmp1a, Spata33, Gm26759, Gucy1a2, Maml2, Fam76b, Taf1d, Eif3g, Cdc37, Hyou1,
Nxpe1-ps, Fdxacb1, Cfap68, ENSMUSG00000099213, Atm, Etfa, Hmg20a, Cspg4, Cimap1c, Mir6385, Adpgk, Lrrc49, Glce, Mir5133, Ppib, Usp3, Adam10, Cgnl1, Zfp280d, Gm27253, Cilk1, Cox7a2, Cdc50a, 4930429F24Rik, Filip1,
Hmgn3, Gm29054, Cyb5r4, ENSMUSG00000094179, Pcolce2, ENSMUSG00000056418, Gm37563, Mapkapk3, Gm17040, Nprl2, Cyb561d2, ENSMUSG00000102300, Rassf1, Cmc1, Gm17399, Xylb, Rbm3, Rbm3os, Bcor, ENSMUSG00000065068, Usp11, Pgrmc1, Efnb1, Tlr13, Morc4,
Apex2, G530011O06Rik, Rb1cc1, ENSMUSG00000090031, Eloc, D030040B21Rik, ENSMUSG00000101514, Ptpn18, Uggt1, ENSMUSG00000102231, Eif5b, Txndc9, ENSMUSG00000102676, Uxs1, Nabp1, Rftn2, ENSMUSG00000097649, Eef1b2, Ndufs1, Klf7, Plekhm3, Rpe, ENSMUSG00000093843, ENSMUSG00000099877, Arpc2,
Slc11a1, Dnpep, Stk11ip, Atg16l1, Agap1, Or9s13, ENSMUSG00000100781, Macir, Phlpp1, Gm20753, ENSMUSG00000100247, Kdsr, Tsn, Cfap221, Mcm6, Cd55, ENSMUSG00000085526, Cyb5r1, Rabif, Phlda3, ENSMUSG00000102277, C230024C17Rik, Glul, Tor1aip1, Rc3h1,
Zbtb37, Gas5, Gm26224, Pigc, Gm38304, Slc19a2, Nme7, Blzf1, Creg1, Uap1, Gm37748, Tomm40l, Ndufs2, Alyref2, ENSMUSG00000094668, ENSMUSG00000091993, Pigm, Dusp23, ENSMUSG00000088813, Adss2, H3f3a, Degs1, Mia3, Flvcr1, ENSMUSG00000097845,
Gm38037, A130010J15Rik, Esr1, Katna1, Zc3h12d, Utrn, Pde7b, Hbs1l, Arg1, ENSMUSG00000112758, Trmt11, Gm31992, Mettl24, Snx3, Sec63, Gm22503, Nus1, ENSMUSG00000112175, Gm18042, Oit3, Ccar1, Gm48036, Gstt2, Chchd10, Prmt2,
Gm35721, Ube2g2, Aire, Rrp1, Cdc34, Bsg, Gm25794, Rnf126, Sbno2, Rps15, Fbxo7, ENSMUSG00000097692, Tmpo, Cep83, Cep83os, Socs2, 5730420D15Rik, Gm47719, Gm8633, Tmtc2, Gm23105, Gm48851, Nup107, Cand1, Helb,
Msrb3, ENSMUSG00000086522, Lrp1, Zbtb39, Naca, ENSMUSG00000111947, Spryd4, Rps26, Slc35e4, Rnf215, Ogdh, Wap, Hus1, C1d, Lgalsl, ENSMUSG00000077621, B3gnt2, Fancl, Gm12082, Spdl1, Ublcp1, Lsm11, Trim41, Mgat1, Canx,
Fnip1, Lyrm7, Hint1, Anxa6, G3bp1, Galnt10, Gm5038, Gm12265, ENSMUSG00000081578, Cox10, ENSMUSG00000087497, Elac2, Kdm6bos, Gabarap, Pfn1, Rabep1, Derl2, Mis12, P2rx5, Prpf8, Inpp5k, Coro6, Gm10277, Slc46a1, Lyrm9,
Gm44787, Rnf135, Ccl7, ENSMUSG00000064856, Tada2a, Ypel2, Nme1, Gm9796, Zfp652, Atp5mc1, Fbxo47, Gm11940, Acly, Coasy, Ramp2, Wnk4, Aarsd1, Lsm12, Map3k3, Limd2, ENSMUSG00000075480, Pecam1, 1810010H24Rik, Arsg, Kcnj2,
Mir3968, Nt5c, Erln, St6galnac2, C1qtnf1, Gm11747, ENSMUSG00000043993, Dcxr, Gps1, Rfng, Fasn, Fn3k, Dnmt3a, Gm46323, Gm48791, Cpsf3, ENSMUSG00000062352, Rps7, Dus4l, Cog5, ENSMUSG00000112171, Nampt, Gm19056, Gm18622, Bzw2,
Ankmy2, Etv1, ENSMUSG00000113933, Scin, Sptssa, Slc25a21, Mipol1, Prps1l3, Fkbp3, Mis18bp1, Sos2, Gm35041, Zfyve1, Pgf, Pomt2, Gm10433, Gm48296, Lgmn, Golga5, Btbd7, Serpina1c, Bdkrb2, Gm27528, Gm19605, Cdc42bpb,
Mark3, Gm15996, Mir203, A530016L24Rik, Tmem179, ENSMUSG00000103898, Clba1, Zfp386, Abcb5, Macc1, Net1, Akr1e1, ENSMUSG00000094772, Lyst, Ggps1, Yae1d1, Gm48778, ENSMUSG00000104771, H2bc8, H1f2, Gmnn, Uqcrfs1, Foxc1, Bphl, Cdyl,
ENSMUSG00000114732, Txndc5, Gm47352, Gfod1, Gm33630, ENSMUSG00000113492, Gm34466, ENSMUSG00000089131, Dek, Cenpp, Nol8, Iars1, Gadd45g, Higd2a, Nop16, Unc5a, Grk6, Pcbd2, Gas1, Dapk1, ENSMUSG00000114663, 1810034E14Rik, Gm49230, Slc71a2, Zfp708,
Zfp273, Srd5a1, Nsun2, Gm17108, Ice1, D730050B12Rik, Tppp, Gm15912, ENSMUSG00000114522, Rps23, Tent2, Jmy, Bhmt, Arsb, Gm47210, Ap3b1, Gm9776, Gfm2, Nsa2, Enc1, Ptcd2, Mrps27, Rad17, ENSMUSG00000052293, ENSMUSG00000078941,
Gm15287, Ccno, ENSMUSG00000088814, Pelo, Itga1, Gm49395, Nnt, ENSMUSG00000116207, Gm21103, Gm8050, Gm49355, Ngly1, Mrps16, Chchd1, ENSMUSG00000097577, Ap3m1, Comtd1, A430057M04Rik, Dennd6a, Gm49252, Timm23, Parg, Arhgap22, Ghitm, ENSMUSG00000086124,
Naa30, Abhd4, Tinf2, Gm49067, Tgm1, Cpap, Pspc1, Sacs, Pinx1, Mir6539, Cpb2, Naa16, Klf5, Gm41231, Tgds, ENSMUSG00000115116, C9, Spef2, Brix1, Rad1, 1700047G03Rik, Stk3, Gm18092, Rad21, 9130401M01Rik,
Gm49356, Gm37947, Col22a1, Tigd5, Nrbp2, ENSMUSG00000115946, Adck5, Zfp7, Gm49527, Txn2, Gga1, Ankrd54, Mir7213, Gm49463, Lncppara, Ttc38, Ppp6r2, Alg10, Mir7648, ENSMUSG00000097643, Asb8, Lalba, Wnt1, Tuba1c, Mcrs1,
Fmnl3, Lima1, Acvrl1, Spryd3, Zfp385a, Nckap1l, Hmox2, Cdip1, Snn, Spidr, Dnm1l, Dgcr2, AA914427, Comt, ENSMUSG00000087556, Parl, Gm49607, Ahsg, BC106179, Rtp4, ENSMUSG00000092545, Ubxn7, Iqcg, Rpl35a, Snx4
